Hepatitis C virus JFH-1: curated Gene Ontology annotations
Source: UniProt-GOA
Evidence codes: EXP inferred from experiment; IDA direct assay; IMP mutant phenotype; IPI physical interaction; ISS sequence or structural similarity; TAS traceable author statement

host cell cytoplasm (cellular component, GO:0030430)
- Q99IB8 (Genome polyprotein): located in, IDA PMID:25244949; located in, EXP PMID:31511391; located in, EXP PMID:23543610

host cell endoplasmic reticulum (cellular component, GO:0044165)
- Q99IB8: located in, IDA PMID:23907398

host cell endoplasmic reticulum membrane (cellular component, GO:0044167)
- Q99IB8: located in, EXP PMID:17170445; located in, ISS

host cell lipid droplet (cellular component, GO:0044186)
- Q99IB8: located in, EXP PMID:21347350; located in, EXP PMID:29352312; located in, ISS

host cell mitochondrial membrane (cellular component, GO:0044191)
- Q99IB8: located in, ISS

host cell mitochondrion (cellular component, GO:0033650)
- Q99IB8: located in, ISS

host cell nucleus (cellular component, GO:0042025)
- Q99IB8: located in, ISS

host cell plasma membrane (cellular component, GO:0020002)
- Q99IB8: located in, EXP PMID:17170445

viral envelope (cellular component, GO:0019031)
- Q99IB8: located in, TAS

ATP hydrolysis activity (molecular function, GO:0016887)
- Q99IB8: enables, EXP PMID:29070684; enables, EXP PMID:30281972

RNA binding (molecular function, GO:0003723)
- Q99IB8: enables, IMP PMID:21593166

identical protein binding (molecular function, GO:0042802)
- Q99IB8: enables, IPI with UniProtKB:Q99IB8 PMID:19590017

protein binding (molecular function, GO:0005515)
- Q99IB8: enables, IPI with UniProtKB:Q99IB8-PRO_0000045598 PMID:21147927; enables, IPI with UniProtKB:Q99IB8-PRO_0000045598 PMID:21347350; enables, IPI with UniProtKB:P05455 PMID:23552417

ribonucleoside triphosphate phosphatase activity (molecular function, GO:0017111)
- Q99IB8: enables, EXP PMID:29070684; enables, EXP PMID:30281972

transforming growth factor beta receptor binding (molecular function, GO:0005160)
- Q99IB8: enables, IPI with UniProtKB:P36897 PMID:24263861; enables, IPI with UniProtKB:P37173 PMID:24263861

ubiquitin protein ligase binding (molecular function, GO:0031625)
- Q99IB8: enables, IPI with UniProtKB:O60260 PMID:25244949

negative regulation of interleukin-6 production (biological process, GO:0032715)
- Q99IB8: involved in, IDA PMID:17567694

negative regulation of toll-like receptor 2 signaling pathway (biological process, GO:0034136)
- Q99IB8: involved in, IDA PMID:17567694

negative regulation of toll-like receptor 4 signaling pathway (biological process, GO:0034144)
- Q99IB8: involved in, IDA PMID:17567694

negative regulation of toll-like receptor 7 signaling pathway (biological process, GO:0034156)
- Q99IB8: involved in, IDA PMID:17567694

negative regulation of toll-like receptor 9 signaling pathway (biological process, GO:0034164)
- Q99IB8: involved in, IDA PMID:17567694

positive regulation of collagen biosynthetic process (biological process, GO:0032967)
- Q99IB8: involved in, IDA PMID:24263861

positive regulation of transforming growth factor beta1 production (biological process, GO:0032914)
- Q99IB8: involved in, IDA PMID:24263861

symbiont-mediated suppression of host autophagy (biological process, GO:0140321)
- Q99IB8: involved in, IDA PMID:25244949

symbiont-mediated suppression of host transcription (biological process, GO:0039653)
- Q99IB8: involved in, IDA (has input UniProtKB:P11498) PMID:23861867
